Organism: Homo sapiens
Source: Enrichr library HomoloGene
Set type: genes grouped by the oldest clade in which they have homologs
Resource: http://www.ncbi.nlm.nih.gov/homologene

Genes (633):
AAK1, ABCC6, ABI3BP, ACKR2, ACRBP, ACSM4, ACSM5, ACTL9, ADAM21, ADAM32, ADGRG2, ADGRG5, AFF1, AFP, AGAP3, AGBL3, AGRP, AHNAK2, AKAP1, AKAP8, ALOX15B, AMZ1, ANGPT4, ANKRD12, ANKRD61,
ANXA8, ANXA8L1, APLNR, APOH, ARHGAP20, ARHGEF33, ARID5A, ARMH4, ARPP21, ARRDC5, ASCL2, ASCL4, ASH1L, ASPH, ASXL1, ATN1, ATOSA, ATP5MC1, AVEN, AVPR1B, B3GALNT1, BAK1, BANK1, BBLN, BCAS1,
BCL2A1, BCL2L15, BDKRB1, BDP1, BEND6, BID, BMX, BOD1L1, BOLL, BPIFB3, BPIFB4, BPIFC, BRCA1, BRCA2, BRD4, BTBD1, C10orf71, C10orf90, C11orf16, C11orf97, C15orf62, C16orf96, C17orf58, C18orf63, C1orf94,
C1QB, C1QTNF9B, C21orf140, C2orf66, C4BPA, C5orf15, C6orf163, C8orf48, C8orf88, CAPN6, CAPZA3, CARD10, CATSPERE, CBY2, CCDC110, CCDC122, CCDC183, CCDC30, CCDC50, CCDC60, CCDC63, CCDC85A, CCDC91, CCDC9B, CCL20,
CCL4, CCL5, CCN5, CCR10, CCR8, CD200, CD244, CD4, CD47, CD5, CD69, CD79B, CD83, CD86, CDC42EP1, CDH3, CDK3, CDK5RAP2, CDKN2B, CENPW, CEP126, CEP250, CER1, CFAP184, CFAP73,
CFC1, CFC1B, CGGBP1, CHAMP1, CHGB, CHLSN, CHST9, CIMIP1, CIMIP2A, CLBA1, CLCA2, CLDN25, CLEC17A, CLEC18B, CLVS1, CMC4, CNTF, CNTN6, COL20A1, COL24A1, COL4A3, CPSF6, CRLF2, CSF2RB, CSF3,
CSTA, CTNNA3, CX3CR1, CXCR1, CYP2W1, CYP4F11, DAAM2, DACT2, DBF4, DBNDD2, DDIAS, DISC1, DLEU7, DNAH17, DOK3, DQX1, DSTN, DTX3L, DUSP15, DYNC1I2, DYNLT2, DYTN, EDN3, EFCAB3, EIF5A2,
EPHA1, EPHA10, EPHA8, ERCC5, ERN2, ESCO1, ESRRB, EVI2A, EVL, EXOG, F13B, FABP5, FAM131B, FAM178B, FAM217B, FAM81A, FBLIM1, FBXO39, FCER2, FERD3L, FGF22, FHAD1, FMR1NB, FN3K, FNDC11,
FNDC9, FOXL1, FOXS1, FUNDC2, G6PC2, GALNT5, GALR3, GBP2, GDPD4, GGA2, GIMAP1-GIMAP5, GIMAP8, GIN1, GJA10, GJB2, GJD4, GKN2, GNG11, GOLGB1, GOLM1, GP9, GPATCH2L, GPR15, GPR35, GPR78,
GRK2, GRP, GSDMA, GSTA2, GTF3C6, GYPC, GZMM, H1-1, HAVCR1, HBEGF, HCLS1, HDAC9, HDGFL2, HEPH, HEXIM1, HHLA1, HK3, HLA-DMA, HLA-DPB1, HLA-DRA, HMGA1, HMGA2, HMGCS2, HMGN1, HNRNPA1,
HNRNPA2B1, HNRNPH3, HORMAD2, HSF5, HSFY1, HSFY2, ICOSLG, IFNAR2, IFNE, IFNGR2, IFNL3, IGSF1, IGSF6, IKBIP, IL10RA, IL12RB1, IL1RN, IL22RA1, IL23R, IL31RA, IL33R, IL6, IL7R, IL9R, IMPG2,
INF2, IP6K3, IPCEF1, IRF5, ISLR, ISX, ITGB1BP2, ITGB3BP, ITPR3, ITPRID1, JHY, KALRN, KAT6A, KCNMB1, KCNU1, KCTD19, KCTD20, KCTD21, KEL, KIAA0040, KIAA0753, KIAA1755, KIZ, KLHL1, KNL1,
KRT20, KRT23, KRT6A, KRT71, KRT75, KRT80, LAT2, LCA5L, LCN15, LDB3, LEMD2, LIF, LIMS2, LOC100507656, LOC101928991, LOC102723451, LOC102723996, LPXN, LRRC26, LRRC46, LRRC55, LRRFIP2, LSMEM1, LTBP2, LUZP1,
LY6E, LYPD1, MAB21L4, MAFF, MAGOH, MALSU1, MANSC1, MAP10, MAP1A, MAP3K19, MAP3K6, MAPK1IP1L, MAPRE2, MAST4, MCPH1, MEIS1, MICAL1, MILR1, MLANA, MME, MMP1, MMP10, MMP27, MOB3B, MOG,
MROH2B, MROH8, MRPL50, MTUS2, MUC5B, MUM1, MYH13, MYH2, MZB1, N4BP2, N4BP2L2, NANOS1, NCKAP5, NDUFB1, NDUFC2-KCTD14, NEB, NECTIN3, NEFH, NEU2, NEUROG2, NEXN, NFAM1, NIPAL2, NKAPL, NKTR,
NKX1-2, NMRAL1, NOL8, NOS1AP, NOX3, NPM3, NPVF, NQO2, NR1I3, NRG4, NSD1, NUDT16L1, NUP210L, NUP214, OGFR, OIP5, OR14J1, OR4M1, OR4S2, OR51Q1, OR52I2, OR52R1, OR5AP2, OR5I1, OR5J2,
OR8D4, OSBPL7, OTOG, OTUD1, OVOS2P, P2RX6, PADI1, PADI3, PAIP2, PALB2, PBX4, PCDHA2, PCDHAC1, PCDHB11, PCDHB2, PCDHGA2, PCDHGC3, PCNT, PCP4, PDCD1, PDCD1LG2, PDCL2, PDZK1IP1, PFN3, PGR,
PHACTR2, PHACTR4, PHF11, PHRF1, PIANP, PITPNM1, PKD2L2, PLA2G2A, PLA2G4B, PLA2G5, PLAC8, PLAGL1, PLCZ1, PLEKHB1, PML, PNLDC1, PNN, PNRC1, PODXL2, POLR1F, POM121, POM121C, PPIG, PPM1J, PPM1M,
PPP1R12B, PPP1R15B, PPP1R3A, PROCR, PROX2, PRP4K, PRRC2C, PSCA, PTGDS, PTGES3L-AARSD1, PTH, PTPN7, PXDNL, PYGO2, RAB11FIP3, RAB17, RAMAC, RAMP2, RANBP17, RARRES2, RASGEF1C, RBFOX2, RBM25, RBM43, RCSD1,
REDIC1, REL, REST, RFX8, RIF1, RIPPLY3, RNASEL, RNF43, RNF6, RNH1, RPL26L1, RTP2, RUBCNL, RUFY4, RUNDC3B, S100A13, S100A16, S100A6, S100A9, SAMD3, SAXO5, SCAF11, SCN1A, SDC1, SDCBP2,
SELE, SEMA6C, SENP5, SERPINA12, SERPINB10, SERPINB12, SERPINB2, SERTM1, SFN, SFTPA1, SFTPA2, SGO1, SH3BP2, SHLD1, SHROOM4, SIRPA, SKIDA1, SLAMF1, SLC22A31, SLC26A8, SLC44A3, SLC6A11, SLCO1A2, SLF2, SLX4,
SMCO3, SMOC2, SNAPC4, SNAPC5, SNORC, SNTN, SOWAHB, SOX12, SOX30, SPACA1, SPAG5, SPATA16, SPATS2L, SPINK5, SPMIP6, SPTY2D1, SREK1, SRRM4, SRSF2, SRSF4, SRSF5, SRSF6, SRSF7, ST7L, STK36,
SUGP2, SWT1, SYCE2, SYT8, TAAR2, TAAR5, TACSTD2, TARS2, TAS2R40, TBX10, TCP11, TCTN3, TECRL, TEKT5, TESMIN, TET1, TEX12, TEX14, TFCP2L1, TFF3, TIMD4, TIMP4, TINAG, TLX2, TMEM119,
TMEM140, TMEM156, TMEM213, TMEM61, TMEM71, TMEM79, TNFRSF13B, TNFRSF18, TNFRSF1B, TNFRSF25, TNFRSF6B, TNFRSF8, TNFSF8, TOMM7, TRAF3IP2, TRAT1, TRIM27, TRIM35, TRIM41, TRIM42, TRIM47, TRIM58, TRIM7, TSSK3, TTC16,
TUBGCP6, UBASH3A, UBE2Q1, UIMC1, UPK3BL1, USP42, USPL1, VCF1, VILL, VPREB3, VSX1, VXN, WDR64, WIPF1, WIZ, ZC3H11D, ZC3HAV1, ZFP2, ZGRF1, ZKSCAN7, ZNF207, ZNF383, ZNF512, ZNF518B, ZNF624,
ZNF71, ZNF777, ZNF804A, ZNF804B, ZNF850, ZP1, ZPBP, ZPBP2

Set: Amniota: Four limbed vertebrates that can lay eggs on land
